Collimonas sp. OK412: curated Gene Ontology annotations
Source: UniProt-GOA
Evidence codes: IDA direct assay

defense response to virus (biological process, GO:0051607)
- bilC (Bacterial deubiquitinase-like protein BilC): involved in, IDA PMID:39020165
- bilD (Bacterial E1-like protein BilD): involved in, IDA PMID:39020165
- bilA (Bacterial ISG15-like ubiquitin-like protein BilA): involved in, IDA PMID:39020165
- bilB (Bacterial E2-like ubiquitin protein BilB): involved in, IDA PMID:39020165

protein modification by small protein conjugation (biological process, GO:0032446)
- bilC: involved in, IDA PMID:39020165
- bilD: involved in, IDA PMID:39020165
- bilA: involved in, IDA PMID:39020165
- bilB: involved in, IDA PMID:39020165

ubiquitin-like modifier activating enzyme activity (molecular function, GO:0008641)
- bilD: enables, IDA PMID:39020165

ubiquitin-like protein peptidase activity (molecular function, GO:0019783)
- bilC: enables, IDA PMID:39020165

ubiquitin-like protein transferase activity (molecular function, GO:0019787)
- bilB: enables, IDA PMID:39020165
